# PC(20:3(5Z,8Z,11Z)/20:3(5Z,8Z,11Z))

Organism: Homo sapiens
Source: Harmonizome dataset HMDB Metabolites of Enzymes
Set type: metabolite
Association: protein-metabolite associations by manual literature curation
Measurement: association by literature curation

Genes (77):
ABCB4 APOA5 ARFGAP1 ATP10A ATP10B ATP10D ATP11A ATP11B ATP11C ATP8A1 ATP8A2 ATP8B1 ATP8B2 ATP8B3 ATP8B4 ATP9A BDH1 CEPT1 CHKA CHPT1 CLC LCAT LPCAT1 LPCAT2 LPCAT3
LRAT LYPLA1 LYPLA2 MOGAT2 PCTP PCYT1A PCYT1B PEBP1 PEBP4 PEMT PITPNA PITPNB PITPNM1 PITPNM2 PITPNM3 PLA2G10 PLA2G12A PLA2G12B PLA2G15 PLA2G1B PLA2G2A PLA2G2C PLA2G2D PLA2G2E PLA2G2F
PLA2G3 PLA2G4A PLA2G4B PLA2G4C PLA2G4D PLA2G4E PLA2G4F PLA2G5 PLA2G6 PLB1 PLCD3 PLD1 PLD2 PLD3 PLD4 PLD6 PLSCR1 PLSCR2 PLSCR3 PLSCR4 PLSCR5 PLTP PNPLA6 PTDSS1 SCGB1A1
SGMS1 SGMS2

Link: http://www.hmdb.ca/metabolites/HMDB08376
